Organism: Mus musculus
Source: Enrichr library SILAC Phosphoproteomics
Set type: proteins whose phosphorylation changes after a perturbation
Resource: http://amp.pharm.mssm.edu/lib/keacommandline.jsp

Genes (106):
Aak1 Abcf1 Abl2 Apobec1 Arfgef1 Arhgap10 Atxn2l Azi2 Bckdha Bmp2k Btk Camk2g Ccnt1 Ccnt2 CDC2 Cdk10 Cdk16 Cdk17 Cdk18 Cdk2 Cdk9 Cetn2 Cilk1 Cldn11 Clk1
Clk2 Cog3 Dennd1a Edc4 Eps15l1 Fer Fes Fgr Gak Gemin4 Gsk3a Gys1 Ikbke KIAA0528 Kif18b Larp1 Lpxn Lrrk2 Map3k1 Map3k11 Map3k2 Map3k20 Map3k3 Map4k1 Mark2
Mark3 Melk Mid1ip1 Mief1 Mllt1 Nek1 Nek9 Tec Nuf2 Nup188 Nup93 Pak4 Parvb Pgrmc2 Phkb Pik3c2a Pip5k1b Pkn1 Pml Prkaca Prkacb Prkag2 Prkcd Prkce Prkch
Prkd2 Prkd3 Ptk2b Rab6a Rassf2 Ripk2 RP23-81D2.2-003 Rplp2 Rps6ka1 Rps6ka4 Rps6ka5 Rptor Sack1g Sik2 Slc16a1 Snapin Srp72 Ssr3 Stx4a Tank Tbk1 Tnip2 Tns3 Tram1 Trrap
Ttk Txlna Ulk3 Vps50 Vps51 Xpo4

Set: up HS 90min LPS vs ctrl RAW264.7 macrophage (Mouse) [20222745]
Study: PMID:20222745
